galactose metabolic process
Homo sapiens, Harmonizome dataset GO Biological Process Annotations 2023

The chemical reactions and pathways involving galactose, the aldohexose galacto-hexose. D-galactose is widely distributed in combined form in plants, animals and microorganisms as a constituent of oligo- and polysaccharides; it also occurs in galactolipids and as its glucoside in lactose and melibiose. (Gene Ontology, GO_0006012)

Link: http://amigo.geneontology.org/amigo/term/GO_0006012
Set type: biological process
Association: gene-biological process associations from curated gene annotations
Measurement: association by literature curation

Genes (7):
- CHST1 (carbohydrate sulfotransferase 1)
- GALK1 (galactokinase 1)
- GALE (UDP-galactose-4-epimerase)
- GALM (galactose mutarotase)
- SLC35A2 (solute carrier family 35 member A2)
- GALK2 (galactokinase 2)
- GALT (galactose-1-phosphate uridylyltransferase)
